Organism: Homo sapiens
Source: DISEASES (Jensen lab), experiments channel; confidence from 1 to 5

Genes annotated directly: confidence 2, TIGA (59):
- GRM5 (glutamate metabotropic receptor 5)
- TUBB3 (tubulin beta 3 class III)
- DBNDD1 (dysbindin domain containing 1)
- CPNE7 (copine 7)
- ZNF276 (zinc finger protein 276)
- CENPBD1P (CENPB DNA-binding domain containing 1, pseudogene)
- ZNRF3 (zinc and ring finger 3)
- TPRG1 (tumor protein p63 regulated 1)
- XBP1 (X-box binding protein 1)
- SP4 (Sp4 transcription factor)
- ADAMTS12 (ADAM metallopeptidase with thrombospondin type 1 motif 12)
- SLC45A2 (solute carrier family 45 member 2)
- EXOC2 (exocyst complex component 2)
- RALY (RALY heterogeneous nuclear ribonucleoprotein)
- VPS9D1 (VPS9 domain containing 1)
- OCA2 (OCA2 melanosomal transmembrane protein)
- FRY (FRY microtubule binding protein)
- LRFN2 (leucine rich repeat and fibronectin type III domain containing 2)
- FANCA (FA complementation group A)
- CDK10 (cyclin dependent kinase 10)
- BNC2 (basonuclin zinc finger protein 2)
- SPIRE2 (spire type actin nucleation factor 2)
- TP63 (tumor protein p63)
- EIF2S2 (eukaryotic translation initiation factor 2 subunit beta)
- N4BP2L2 (NEDD4 binding protein 2 like 2)
- N4BP2L1 (NEDD4 binding protein 2 like 1)
- RPL39L (ribosomal protein L39 like)
- C1QTNF3 (C1q and TNF related 3)
- SPATA33 (spermatogenesis associated 33)
- UNC5CL (unc-5 family C-terminal like)
- ZAR1L (zygote arrest 1 like)
- CCDC117 (coiled-coil domain containing 117)
- DPEP1 (dipeptidase 1)
- CDCA7L (cell division cycle associated 7 like)
- PRDM7 (PR/SET domain 7)
- DEF8 (differentially expressed in FDCP 8 homolog)
- MC1R (melanocortin 1 receptor)
- TYR (tyrosinase)
- DRC4 (dynein regulatory complex subunit 4)
- CHEK2 (checkpoint kinase 2)
- CHMP1A (charged multivesicular body protein 1A)
- RXFP3 (relaxin family peptide receptor 3)
- CNEP1R1 (CTD nuclear envelope phosphatase 1 regulatory subunit 1)
- AMACR (alpha-methylacyl-CoA racemase)
- DUSP22 (dual specificity phosphatase 22)
- HEATR3 (HEAT repeat containing 3)
- TCF25 (TCF25 ribosome quality control complex subunit)
- BRCA2 (BRCA2 DNA repair associated)
- HLA-DQA1 (major histocompatibility complex, class II, DQ alpha 1)
- HLA-DRB1 (major histocompatibility complex, class II, DR beta 1)
- IRF4 (interferon regulatory factor 4)
- HSCB (HscB mitochondrial iron-sulfur cluster cochaperone)
- TENT4B (terminal nucleotidyltransferase 4B)
- TTC28 (tetratricopeptide repeat domain 28)
- HERC2 (HECT and RLD domain containing E3 ubiquitin protein ligase 2)
- SPATA2L (spermatogenesis associated 2 like)
- DNAH11 (dynein axonemal heavy chain 11)
- ST6GAL1 (ST6 beta-galactoside alpha-2,6-sialyltransferase 1)
- NOX4 (NADPH oxidase 4)

Genes annotated directly: confidence 1, TIGA (66):
JARID2, KRT6B, TYRP1, DTNBP1, SRR, GPAM, SMG6, AMDHD1, EIF1, SGSM2, NT5C3B, SNRPF, INPP5E, DYNLRB2, NOTCH1, KRT75, GAST, CHMP4B, LTA4H, CARD9, CDYL2, ENTR1, ELP2, ZNF143, CTSK,
HAP1, KRT72, SLC39A6, KRT74, RPP40, WEE1, KRT5, FOXP1, TRPS1, LPP, ANXA9, CDYL, CERS2, TSR1, CCDC38, MOCOS, KLHL10, ARNT, SETDB1, KRT6A, GPSM1, PTPN2, HLA-DRB5, KRT6C, FKBP10,
RPRD1A, PMPCA, LYRM4, P3H4, SNAPC4, DNLZ, SEC16A, KRT71, JUP, AHR, KRT82, PSMG2, SWAP70, BACH2, CTXND2, HAL

Further genes annotated to more specific terms (238):
ABCB1, ABHD16A, ABT1, ACTMAP, ACTR3B, ADAMTS7, AGBL3, AHCY, AIF1, APOM, ASIP, ATP1B2, ATP6V1G2, BAG6, BTN1A1, BTN2A1, BTN2A2, BTN3A1, BTN3A2, BTN3A3, C6orf15, C6orf47, CADPS2, CARMIL1, CASP10,
CASP8, CCHCR1, CD226, CD68, CHRM2, CHRNA3, CHRNA5, CHRNB4, CLPTM1L, CNTNAP2, CSNK2B, CYP2A6, CYP2A7, CYREN, DAGLA, DCAF16, DDX39B, DDX52, DNAH2, DNAJC18, DPP6, ECSCR, EFNB3, EGLN2, EIF4A1,
FADS1, FADS2, FADS3, FAM120A, FAM120A2P, FAM120AOS, FAM184B, FEN1, FEZF1, FLACC1, FXR2, GNL1, GPANK1, GPNMB, GPX6, GRM8, H1-2, H1-3, H1-4, H1-5, H1-6, H2AC1, H2AC11, H2AC12, H2AC15,
H2AC16, H2AC17, H2AC4, H2AC6, H2AC7, H2AC8, H2BC1, H2BC10, H2BC11, H2BC12, H2BC15, H2BC17, H2BC3, H2BC4, H2BC5, H2BC6, H2BC7, H2BC8, H2BC9, H3C11, H3C12, H3C4, H3C6, H3C7, H3C8,
H4C11, H4C12, H4C13, H4C3, H4C4, H4C5, H4C6, H4C7, H4C8, H4C9, HDAC9, HFE, HLA-C, HLA-DOB, HLA-DQA2, HLA-DQB2, HMGN4, HNF1B, HYKK, IGF2BP3, IGFBP1, IGFBP3, KLHL7, LCORL, LHX6,
LST1, LTA, LTB, LY6G5B, LY6G5C, MAD1L1, MALSU1, MCCD1, MIA, MICB, MKLN1, MORF4L1, MORN5, MPDU1, MRM2, MRRF, MUC22, MYRF, MZB1, NCAPG, NCR3, NDUFA8, NEU1, NFKBIL1, NKAPL,
NOC3L, NOTCH4, NUP42, OR2B2, OR2B6, OR2J2, OR2W1, PDS5B, PGBD1, PLCE1, POLR1H, POM121L2, PON1, POU5F1, PPP1R11, PPP1R9A, PROB1, PRRC2A, PRSS16, PSMA4, PSORS1C1, PSORS1C2, RAB3IL1, RAB4B, RAD52,
RBM18, RNF39, RTTN, RUNDC3B, RUNX1, SAT2, SCGN, SEMA3C, SENP3, SHBG, SLC17A1, SLC17A4, SLC23A1, SLC25A40, SLC6A18, SLC6A3, SMIM33, SNRPA, SOCS6, SOX15, SPATA24, STING1, STRA8, STRADB, TBC1D12,
TCF19, TERT, TMEM140, TMEM258, TNF, TNFSF12, TNFSF13, TNXB, TP53, TRAK2, TRIM10, TRIM26, TRIM27, TRIM31, TRIM40, TTLL11, TWIST1, UBE2D2, VARS2, WDR91, WNK1, WNK2, WRAP53, ZKSCAN3, ZKSCAN4,
ZKSCAN8, ZNF165, ZNF184, ZNF311, ZNF322, ZNF391, ZNF92, ZSCAN12, ZSCAN16, ZSCAN23, ZSCAN26, ZSCAN31, ZSCAN9

Term: squamous cell carcinoma
A carcinoma that derives from squamous epithelial cells.
Identifier: DOID:1749
Synonyms: epidermoid carcinoma; malignant squamous cell tumor; planocellular carcinoma; SCC; squamous carcinoma; squamous carcinomas
Parent terms: is a carcinoma; is a squamous cell neoplasm
Child terms with annotated genes: laryngeal squamous cell carcinoma (31); esophagus squamous cell carcinoma (42); lung squamous cell carcinoma (169); head and neck squamous cell carcinoma (15); Aerodigestive Tract Squamous Cell Carcinoma (42)
